Gene-disease associations from all sources, text mining included, DisGeNET
Organism: Homo sapiens

Round atelectasis: SMUG1
Roux-en-y Anastomosis Site: AKT1, SLFN12
Rubeosis iridis: VEGFA, COL18A1, LRG1
Rud Syndrome: STS
Rudimentary fibula: FLNA, SHOX
Rudimentary postaxial polydactyly of hands: DHCR7
Rudimentary to absent tibiae: GLI3
Rupture of artery: PLOD1, PLOD3, FKBP14, COL3A1, COL5A1
Rupture of bladder: ATP7A
Ruptured abdominal aortic aneurysm: ATP7A, SERPINE1, AOC3, KLF15, EFEMP2
Ruptured thoracic aortic aneurysm: ATP7A, SERPINE1, AOC3, KLF15, EFEMP2
Ruvalcaba Syndrome: PTEN
S-Beta Thalassemia: HBA1, HBA2, HBB
S-adenosylhomocysteine hydrolase deficiency: AHCY, MAT1A, GNMT
SACRAL AGENESIS WITH VERTEBRAL ANOMALIES: TBXT
SANDHOFF DISEASE, CHRONIC: HEXB
SARCOIDOSIS, EARLY-ONSET: NOD2
SARCOIDOSIS, SUSCEPTIBILITY TO, 2: BTNL2, TSBP1-AS1
SAUL-WILSON SYNDROME: COG4
SCALP-EAR-NIPPLE SYNDROME: KCTD1, TFAP2A
SCAPHOCEPHALY AND AXENFELD-RIEGER ANOMALY: FGFR2
SCAPHOCEPHALY, MAXILLARY RETRUSION, AND MENTAL RETARDATION: FGFR2
SCHIZOPHRENIA 1 (disorder): TSNAX-DISC1, TDO2, ATM, MAP3K8, SULT1E1
SCHIZOPHRENIA 11: STON2, FMR1, NUFIP2
SCHIZOPHRENIA 12: OPRM1
SCHIZOPHRENIA 15: SHANK3, OTX2
SCHIZOPHRENIA 18: BDNF
SCHIZOPHRENIA 19: CPNE1, RBM12, NTF3, NTF4
SCHIZOPHRENIA 3 (disorder): CSF2, LAMC2
SCHIZOPHRENIA 4 (disorder): PRODH
SCHIZOPHRENIA 5: RBM8A
SCHIZOPHRENIA 8 (disorder): AKT1, NRG3
SCHIZOPHRENIA, SUSCEPTIBILITY TO: COMT, RTN4R
SCHOPF-SCHULZ-PASSARGE SYNDROME (disorder): WNT10A
SCHWANNOMATOSIS 1: NF2, SMARCB1, LZTR1
SCHWANNOMATOSIS 1, SOMATIC: SMARCB1
SCHWANNOMATOSIS 2: LZTR1
SCHWANNOMATOSIS, SOMATIC: NF2
SCIANNA BLOOD GROUP SYSTEM, SC:-1,-2 PHENOTYPE: ERMAP
SCID Due to ADA Deficiency, Early-Onset: ADA, PKIG
